# GCUGGGA

Organism: Mus musculus
Source: miEAA, miRBase Seed family mature

microRNAs (1):
- mmu-miR-7035-5p
